Multiple pterygium syndrome
Homo sapiens, DisGeNET, curated associations

UMLS: C0265261
Class: Congenital Abnormality

Associated genes (4):
- CHRNG (cholinergic receptor nicotinic gamma subunit): score 0.78; CTD, GENOMICS_ENGLAND, ORPHANET, UNIPROT; 4 papers
- MYH3 (myosin heavy chain 3): score 0.31; ORPHANET; 1 papers
- TPM2 (tropomyosin 2): score 0.31; GENOMICS_ENGLAND; 1 papers
- RYR1 (ryanodine receptor 1): score 0.30; GENOMICS_ENGLAND; 1 papers
